GO0005765 lysosomal membrane
Mus musculus, miEAA, miRWalk GO mature

microRNAs (7):
mmu-let-7b-5p mmu-miR-124-3p mmu-miR-15a-5p mmu-miR-181a-5p mmu-miR-301b-3p mmu-miR-451a mmu-miR-9-5p
